Organism: Homo sapiens
Source: miEAA, miRWalk GO mature

microRNAs (98):
- hsa-miR-222-3p
- hsa-miR-615-3p
- hsa-miR-375-3p
- hsa-miR-625-5p
- hsa-miR-18a-5p
- hsa-miR-19a-3p
- hsa-miR-342-3p
- hsa-miR-136-5p
- hsa-miR-92b-3p
- hsa-miR-93-5p
- hsa-miR-7-5p
- hsa-miR-296-3p
- hsa-miR-335-5p
- hsa-miR-139-3p
- hsa-miR-24-3p
- hsa-miR-1-3p
- hsa-let-7a-5p
- hsa-miR-96-5p
- hsa-miR-212-3p
- hsa-miR-145-5p
- hsa-miR-483-3p
- hsa-miR-132-3p
- hsa-miR-185-5p
- hsa-miR-331-3p
- hsa-miR-183-5p
- hsa-miR-128-3p
- hsa-miR-22-3p
- hsa-miR-324-3p
- hsa-miR-29b-3p
- hsa-miR-940
- hsa-miR-15b-5p
- hsa-miR-16-5p
- hsa-miR-193b-3p
- hsa-miR-760
- hsa-miR-215-5p
- hsa-miR-92a-3p
- hsa-miR-17-5p
- hsa-miR-23b-3p
- hsa-miR-192-5p
- hsa-miR-203a-3p
- hsa-miR-27a-3p
- hsa-miR-26a-5p
- hsa-miR-130b-5p
- hsa-miR-30a-5p
- hsa-miR-10a-5p
- hsa-miR-130b-3p
- hsa-miR-19b-3p
- hsa-miR-101-3p
- hsa-miR-98-5p
- hsa-let-7c-5p
- hsa-miR-374b-5p
- hsa-miR-103a-3p
- hsa-let-7b-5p
- hsa-miR-124-3p
- hsa-miR-221-3p
- hsa-let-7e-5p
- hsa-miR-186-5p
- hsa-miR-30c-5p
- hsa-miR-595
- hsa-miR-296-5p
- hsa-miR-148a-3p
- hsa-miR-18a-3p
- hsa-miR-155-5p
- hsa-miR-106b-5p
- hsa-miR-744-5p
- hsa-miR-204-5p
- hsa-miR-140-5p
- hsa-miR-34a-5p
- hsa-miR-877-3p
- hsa-miR-548b-3p
- hsa-miR-122-5p
- hsa-miR-484
- hsa-miR-197-3p
- hsa-miR-25-3p
- hsa-miR-320b
- hsa-miR-135b-5p
- hsa-miR-125b-5p
- hsa-miR-4284
- hsa-miR-93-3p
- hsa-miR-421
- hsa-miR-26b-5p
- hsa-miR-32-5p
- hsa-miR-125a-5p
- hsa-miR-423-3p
- hsa-miR-361-5p
- hsa-miR-605-5p
- hsa-miR-21-5p
- hsa-miR-30b-5p
- hsa-miR-340-5p
- hsa-miR-135a-5p
- hsa-miR-766-3p
- hsa-let-7d-5p
- hsa-miR-211-5p
- hsa-miR-210-3p
- hsa-miR-320a-3p
- hsa-miR-142-3p
- hsa-let-7c
- hsa-miR-1229-3p

microRNA set: GO0005923 tight junction
